negative regulation of angiogenesis
Sus scrofa, Gene Ontology annotations

Any process that stops, prevents, or reduces the frequency, rate or extent of angiogenesis.

Identifier: GO:0016525
Synonyms: down regulation of angiogenesis; down-regulation of angiogenesis; downregulation of angiogenesis
Parent terms: is a regulation of angiogenesis; is a negative regulation of blood vessel morphogenesis
Regulates: negatively regulates angiogenesis
Child terms with annotated genes: negative regulation of vascular wound healing (3); negative regulation of sprouting angiogenesis (7); negative regulation of blood vessel branching (1)
Aspect: biological process
Evidence codes: IBA biological aspect of ancestor; IEA electronic annotation; IMP mutant phenotype; ISS sequence or structural similarity

Genes annotated directly (11):
- KRIT1 (KRIT1 ankyrin repeat containing): involved in, IBA; IEA
- NAXE (NAD(P)HX epimerase): involved in, IEA; ISS
- LOC100520680 (platelet factor 4): involved in, ISS
- SERPINF1 (serpin family F member 1): involved in, IEA; IBA
- CNMD (chondromodulin): involved in, IBA; IEA
- TNMD (tenomodulin): involved in, IBA
- MIR92A-1 (microRNA mir-92a-1): involved in, IMP (occurs in heart) PMID:23897866
- ISM1 (isthmin 1): involved in, IBA
- STAT1 (signal transducer and activator of transcription 1): involved in, ISS
- ECSCR (endothelial cell surface expressed chemotaxis and apoptosis regulator): involved in, IBA
- THBS1 (thrombospondin 1): involved in, IBA; IEA

Genes annotated directly: involved in, IEA (44):
ADGRB1 ADGRB2 ADGRB3 ALOX5 ANGPT4 APOH ATF2 ATP2B4 CCR2 COL4A2 COL4A3 CTNNB1 DAB2IP EFNA3 EMILIN1 FASLG FOXC1 FOXJ2 FOXO4 FYN HOXA5 HRG IL17F MECP2 MINAR1
PDE3B PGK1 PML PTPN6 PTPRM RELA RGCC SARS1 SEMA3E SEMA4A SEMA6A SPARC SPRED1 SPRY2 STAB1 SULF1 TEK THBS2 VASH1

Further genes annotated to more specific terms (7):
CREB3L1, CTNND1, E2F2, EPN1, PIK3CB, SERPINE1, TNF
